CBLN1 (Homo sapiens): relations recorded in MSigDB transcription factor motif sets

CBLN1 has its expression controlled by EGR1; EGR2; EGR3; FOXO4; HMX1; LEF1; MTF1; PAX5; PBX1; POU6F1; SP1; TCF3; ZEB1; ZIC1.